GO term: molybdopterin synthase activity
Species: Arabidopsis thaliana
Database: Gene Ontology annotations
Description: Catalysis of the conversion of precursor Z to molybdopterin, the final step in molybdopterin biosynthesis.
Identifier: GO:0030366
Parent terms: is a sulfurtransferase activity
Aspect: molecular function
Evidence codes: IEA electronic annotation; ISS sequence or structural similarity

Genes annotated directly (2):
- AT2G43760 (molybdopterin biosynthesis MoaE family protein): contributes to, ISS | enables, IEA
- CNX7 (co-factor for nitrate, reductase and xanthine dehydrogenase 7): enables, IEA
